Organism: Rattus norvegicus
Source: Rat Genome Database Pathway Ontology annotations
Evidence codes: ISO sequence orthology

Genes annotated directly (1):
- Met (MET proto-oncogene, receptor tyrosine kinase): ISO PMID:19506583; ISO PMID:20519133; ISO PMID:20951313; 1 more

Pathway: altered scatter factor/hepatocyte growth factor signaling pathway
A scatter factor/hepatocyte growth factor signaling pathway that deviates from what its normal course should be. Aberrant Hgf signaling via Met receptor has been implicated in numerous forms of cancer.
Identifier: PW:0000623
Parent terms: is a altered growth factor signaling pathway; is a scatter factor/hepatocyte growth factor signaling pathway
